# MP:0003718 maternal effect

Organism: Mus musculus
Source: Enrichr library MGI Mammalian Phenotype 2017
Set type: genes associated with a phenotype

Genes (63):
a, Adipoq, Afap1, Airn, Atp7b, Axin1, Bloc1s6, Bsx, Bub1, Cdc20, Clp1, Cnr1, Crh, Csf2, Csn2, Dlg4, Dppa3, Dppa4, Eif2ak4, Eif4h, Etnk2, Foxb1, G0s2, G3bp1, Gja1,
Gpr3, Hba, Hormad1, Hsf2, Itgb3, Kdm1b, Rbp2, KHDC3L, Kpna6, Ldlr, Lepr, Mthfd1, Neat1, Nfia, Nlrp5, Nme1, Nos1, Nos3, Oas1b, Ooep, Phex, Pla2g4a, Pmm2, Ptgs1, Rras2,
Slc11a2, Slc23a1, Slc30a4, Slc39a3, Slc39a4, Supv3l1, Tmprss6, Trp73, Tshr, Ube2q1, Zar1, Zfp57, Zscan10
